Regulator (lncRNA or gene): AK022798
Species: Homo sapiens
Database: LncTarD

Positively regulated targets (3):
- ABCC1 (ATP binding cassette subfamily C member 1 (ABCC1 blood group)): Gastric cancer, chemoresistance(-); PMID 25763542
- CASP8 (caspase 8): Gastric cancer, chemoresistance(+); PMID 25763542
- CASP3 (caspase 3): Gastric cancer, chemoresistance(+); PMID 25763542
